Organism: Homo sapiens
Source: Harmonizome
Statements describing functions of genes distilled from biomedical publications

## cellsinduced
Genes: FLT1, IDO1

## proteinwere
Genes: CEP55, PDCD6IP, TSG101

## transcriptionregulating
Genes: ESR1, ESR2, NCOA3, NRIP1

## weightadiponectin
Genes: ADIPOQ, IGF1

## pathwayelicited
Genes: MUC1, PPARG

## synthesisdegradation
Genes: HTR2A, MAOB, SLC6A4

## gprpyam
Genes: FGA, FGB, FGG

## b3gnt1
Genes: B3GNT1, B4GALT1, SPPL3

## transcriptionbased
Genes: ATR, DPPA4, POU5F1, RPA1, SOX2, TP53

## d3r
Genes: ARRB2, DRD2, DRD3, FLNA, RGS9, USP48

## ivs32tc
Genes: PRSS1, SPINK1

## ivs21g
Genes: GCSH, PNPLA2

## proteinsensitive
Genes: HIF1A, PHPT1

## apoptosispermissive
Genes: MAPK14, SMAD7, TGFB1

## cellsa
Genes: CEACAM1, KCNMA1, TP53

## medullar
Genes: CXCL12, MICA, TERT

## tumorinitiatin
Genes: CD44, ITGA2, ITGB1

## leftcfbinding
Genes: DKK1, FGF20

## likeliness
Genes: BIRC7, MIR199A1

## repairtranscription
Genes: ERCC3, MPLKIP

## d3regulated
Genes: CYP24A1, MAPK1, SP3

## ischemiareperfusioninduced
Genes: CD44, MAPK8, MAPK9, TNF

## deafnesscausing
Genes: GJB2, PDZD7, USH1G

## factorerythroidderived
Genes: KEAP1, NFE2L2

## apoptosisregulatory
Genes: BCL2L1, ERBB2, STAT3

## tumordriven
Genes: HLA-G, MIR205

## conditionsreview
Genes: AICDA, BIRC5, SIGMAR1, TNFRSF11A, TNFRSF11B, TNFSF11

## pressureoverloadinduced
Genes: ACE2, NOS1

## ischemicnecrotic
Genes: EPO, EPOR

## domainidentified
Genes: PHLPP1, PHLPP2


Collection: GeneRIF Biological Term Annotations
